Organism: Homo sapiens
Source: Enrichr library Rare Diseases GeneRIF Gene Lists
Set type: genes associated with a disease
Resource: https://www.ncbi.nlm.nih.gov/gene/about-generif

Genes (22):
- CYP2A6 (cytochrome P450 family 2 subfamily A member 6)
- MTR (5-methyltetrahydrofolate-homocysteine methyltransferase)
- ATP8B1 (ATPase phospholipid transporting 8B1)
- MTHFR (methylenetetrahydrofolate reductase)
- UGT1A7 (UDP glucuronosyltransferase family 1 member A7)
- UGT1A1 (UDP glucuronosyltransferase family 1 member A1)
- ABCB4 (ATP binding cassette subfamily B member 4)
- SLCO1B3 (solute carrier organic anion transporter family member 1B3)
- UGT1A6 (UDP glucuronosyltransferase family 1 member A6)
- SLCO2A1 (solute carrier organic anion transporter family member 2A1)
- UMPS (uridine monophosphate synthetase)
- SLC25A13 (solute carrier family 25 member 13)
- SLC19A1 (solute carrier family 19 member 1)
- TYMS (thymidylate synthetase)
- SLCO1B1 (solute carrier organic anion transporter family member 1B1)
- G6PD (glucose-6-phosphate dehydrogenase)
- ABCB11 (ATP binding cassette subfamily B member 11)
- MTRR (5-methyltetrahydrofolate-homocysteine methyltransferase reductase)
- SLC22A1 (solute carrier family 22 member 1)
- ABCC2 (ATP binding cassette subfamily C member 2)
- SLC4A1 (solute carrier family 4 member 1 (Diego blood group))
- DPYD (dihydropyrimidine dehydrogenase)

Gene list: Hyperbilirubinemia type 2
